Structure: atrioventricular bundle
Species: Mus musculus
Database: Alliance of Genome Resources curated wild-type expression
Identifier: EMAPA:35152
Parent terms: part of impulse conducting system
Child terms with annotated genes: left branch of atrioventricular bundle (4); right branch of atrioventricular bundle (3)
Aspect: anatomical structure

Genes expressed here (18):
- Atp2a2 (ATPase, Ca++ transporting, cardiac muscle, slow twitch 2): (TS23, RNA in situ) PMID:10926765; (TS25, RNA in situ) PMID:10926765
- Rgs6 (regulator of G-protein signaling 6): (TS24, immunohistochemistry) PMID:31284824
- Igfbp5 (insulin-like growth factor binding protein 5): (TS24, immunohistochemistry) PMID:31284824
- Meis1 (Meis homeobox 1): (TS28, knock-in reporter) PMID:39691060; (TS24, knock-in reporter) PMID:39691060
- Gjc1 (gap junction protein, gamma 1): (TS25, immunohistochemistry) PMID:12619874; (TS28, immunohistochemistry) PMID:14732399; 1 more
- Irx1 (Iroquois homeobox 1): (TS25, RNA in situ) PMID:10926765; (TS23, RNA in situ) PMID:10926765
- Irx2 (Iroquois homeobox 2): (TS23, RNA in situ) PMID:10926765; (TS25, RNA in situ) PMID:10926765
- Kcnq1 (potassium voltage-gated channel, subfamily Q, member 1): (TS26, immunohistochemistry) PMID:11557234
- Meis2 (Meis homeobox 2): (TS24, immunohistochemistry) PMID:39691060
- Hcn4 (hyperpolarization-activated, cyclic nucleotide-gated K+ 4): (TS24, RNA in situ) PMID:31284824
- Slc8a1 (solute carrier family 8 (sodium/calcium exchanger), member 1): (TS28, RNA in situ) PMID:12502569
- Gja5 (gap junction protein, alpha 5): (TS28, immunohistochemistry) PMID:8601030; (TS24, immunohistochemistry) PMID:8601030; 6 more
- Ank1 (ankyrin 1, erythroid): (TS28, RNA in situ) PMID:20142475; (TS27, RNA in situ) PMID:20142475; 1 more
- Kcnk3 (potassium channel, subfamily K, member 3): (TS26, immunohistochemistry) PMID:16145663
- Kcne1 (potassium voltage-gated channel, Isk-related subfamily, member 1): (TS27, knock-in reporter) PMID:12741710
- Cpne5 (copine V): (TS24, RNA in situ) PMID:31284824
- Ecrg4 (ECRG4 augurin precursor): (TS26, RNA in situ) PMID:17284679
- Kcnh2 (potassium voltage-gated channel, subfamily H (eag-related), member 2): (TS24, immunohistochemistry) PMID:11557234

Further genes annotated to more specific terms (1):
Smoc2
